Organism: Homo sapiens
Source: Enrichr library Jensen COMPARTMENTS
Set type: proteins located in a subcellular compartment
Resource: http://compartments.jensenlab.org/

Genes (15):
DHX29, EIF2S1, EIF3A, EIF3B, EIF3C, EIF3CL, EIF3D, EIF3E, EIF3F, EIF3H, EIF3I, EIF3J, EIF3K, EIF3L, EIF3M

Gene set: Translation preinitiation complex
